negative regulation of cell adhesion (GO:0007162)
Drosophila melanogaster, FlyEnrichr library GO Biological Process GeneRIF

Set type: genes linked to the term through PubMed papers that mention both

Genes (22):
- 18w (18 wheeler)
- Act42A (Actin 42A)
- Actn (alpha actinin)
- Apc (APC-like)
- Apc2 (Adenomatous polyposis coli 2)
- crb (crumbs)
- dia (diaphanous)
- dpp (decapentaplegic)
- ds (dachsous)
- ed (echinoid)
- Egfr (Epidermal growth factor receptor)
- Fak (Focal adhesion kinase)
- ft (fat)
- hang (hangover)
- heph (hephaestus)
- hpo (hippo)
- Mmp1 (Matrix metalloproteinase 1)
- Mmp2 (Matrix metalloproteinase 2)
- mop (myopic)
- N (Notch)
- Rab11 (Rab11)
- shg (shotgun)
